# Calcitonin receptors (CALCR)

Organism: Homo sapiens
Source: HGNC gene groups

The calcitonin receptor (CT) is a G protein-coupled receptor that binds the peptide hormone calcitonin and is involved in maintenance of calcium homeostasis, particularly with respect to bone formation and metabolism.   CT works by activating the G-proteins G s and G q often found on osteoclasts, on cells in the kidney, and on cells in a number of regions of the brain. It may also affect the ovaries in women and the testes in men.  The function of the CT receptor protein is modified through its interaction with Receptor activity-modifying proteins (RAMPs), forming the multimeric amylin receptors AMY 1 (CT + RAMP1), AMY 2 (CT + RAMP2), and AMY 3 (CT+ RAMP3).

Members (2):
- CALCR (calcitonin receptor)
- CALCRL (calcitonin receptor like receptor)

Identifier: HGNC group 265
Parent terms: subgroup of G protein-coupled receptors, Class B secretin-like
